Organism: Homo sapiens
Source: Enrichr library Rummagene kinases
Set type: gene sets mined from supplementary tables of open-access papers
Resource: https://rummagene.com/

Genes (45):
ATM BCL2 BRD4 CCNE1 CDK6 CREBBP CYP17A1 CYP2C18 CYP2C19 CYP2C9 DUSP4 EPHA3 ESR1 FANCF FGFR1 FUBP1 GPS2 GSTM3 H3C13 H3C14 H3C15 HOXB13 IL10 JAK3 KMT2C
MAGI2 MDM2 MSH3 MYOD1 NOTCH4 PDGFRB PIK3R3 PPP4R2 PTPN11 RAD51D RHEB RUNX1 SF3B1 SMARCD1 SRC TAP1 TMPRSS2 TPMT U2AF1 ZFHX3

Set: PMC9761125-atm-10-22-1246-supplementary.pdf-1-ALK ALK
Study: PMC9761125
